Organism: Mus musculus
Source: Alliance of Genome Resources disease annotations
Evidence codes: IEA electronic annotation

Associated genes (1):
- Yme1l1 (YME1-like 1 (S. cerevisiae)): implicated via orthology, IEA based on YME1L1 (Hsa)

Disease: optic atrophy 11
An optic atrophy characterized by delayed psychomotor development, intellectual disability, ataxia, optic atrophy, and leukoencephalopathy consistent with mitochondrial dysfunction that has material basis in homozygous or compound heterozygous mutation in the YME1L1 gene on chromosome 10p12.1.
Identifier: DOID:0111436
Synonyms: OPA11
Parent terms: is a autosomal recessive disease; is a Hereditary Optic Atrophies
